Organism: Drosophila melanogaster
Source: TFLink, small- and large-scale evidence

Targets (1140):
14-3-3zeta, 18w, 18w-RA, a, ABCD, Abcd3, abd-A, Abd-B, ACC, Ace, acj6, Ack, Acsl, Acsl-RA, ACSL1, Act5C, Actbeta, Actn, Adar, Adk3, AGBE, AGBE-RA, AGO1, AhcyL2, Ak3,
Akr1B, al, AlaRS-m, Ald1, alien, Alp12, alpha-Est10, AlstR-RB, alt, AMPKalpha, Ance, anne, Antp, AnxB11, AnxB9, ap, Aprt, apt, apt-RB, aqz, ara, aralar1, Arf4, Argk1, Arl2,
arr, Asator, ASPP, ast, AstA-R1, asun, Atet, Atg18a, Atg8a, atl, ato, Atpalpha, ATPsynF, ATPsynO, Atxn7, Awh, Axn, B-H1, B-H2, bab2, Bacc, bark, barr, bbg, bbg-RC,
bbx, Bcat, BcDNA.GH02712, BcDNA.GH05095, BcDNA.GH06717, beat-Ia, beat-Ia-RA, Best1, betaggt-I, bi, bip1, bnl, bocks, bol, bor, brat, bs, bsh, BTBD9, btd, bun, Bx, by, byn, C15,
Ca-Ma2d, cad, Cad74A, Cad87A, Cad96Ca, Calr, Cals, CaMKI, cana, CAP, caps, CASK, caup, Cbl, Ccz1, Cdc16, cdc16-RA, Cdc5, Cdk4, CenG1A, Cftr, CG10005, CG10418, CG10433, CG10444,
CG10512, CG10512-RA, CG10517, CG10555, CG10600, CG10713, CG1074, CG10936, CG10973, CG11049-RE, CG11050, CG11069, CG11071-RA, CG11085, CG11136-RA, CG11138-RC, CG11145, CG11145-RA, CG11151, CG11180, CG11180-RA, CG11198-RA, CG11352-RD, CG11353, CG1146,
CG11473-RA, CG11551-RA, CG11686, CG1172, CG11788, CG11857, CG12065, CG12107, CG12237, CG12290, CG12299, CG1233, CG12676-RA, CG12730, CG1275, CG12772-RA, CG12828, CG12828-RA, CG13085, CG13101, CG13287, CG13287-RA, CG13293, CG13501, CG13506,
CG13654, CG13800-RA, CG13896, CG13907, CG13917, CG13996, CG14275, CG14353-RA, CG14414, CG14464, CG14635, CG14635-RA, CG14656-RA, CG14755-RA, CG14989, CG14990, CG14990-RA, CG14995, CG14995-RC, CG14995-RD, CG15269, CG15269-RA, CG15390, CG15536, CG15561,
CG15908, CG16700, CG16718-RB, CG16849-RA, CG16903, CG16936-RA, CG16972, CG17090-RA, CG17271, CG17490, CG17544, CG17667-RB, CG17681, CG17681-RA, CG17734, CG17734-RB, CG17735-RB, CG17746, CG17754, CG17754-RA, CG17786, CG17839, CG17839-RC, CG1806, CG18599,
CG18766, CG1998, CG2176, CG2211, CG2260, CG2641, CG2765, CG2852, CG2865, CG2875, CG2887, CG2924, CG2930, CG2993, CG30051-RC, CG30183, CG3038, CG30428, CG30492, CG30492-RE, CG31030-RA, CG31063, CG31098, CG31121, CG31211,
CG31619-RB, CG3164, CG31643, CG31688, CG31998, CG31998-RA, CG32017, CG32107, CG32107-RA, CG32264, CG32264-RB, CG32264-RE, CG32264-RF, CG32276, CG32306-RD, CG32369, CG3253, CG32549-RA, CG32700, CG32772, CG32782-RC, CG32955, CG33056-RE, CG33138-RA, CG33144,
CG33155, CG33232-RA, CG33329-RB, CG33453, CG33635, CG33635-RA, CG33947, CG3408, CG34164, CG34308, CG34310, CG34317-RA, CG34346-RD, CG34347, CG34367, CG34371-RA, CG3505, CG3548, CG3603, CG3609, CG3726, CG3764, CG3788, CG3847, CG3961,
CG4042, CG4049, CG4080, CG42238, CG42238-RA, CG42353, CG42354, CG42379, CG42380, CG42381, CG42388-RF, CG42492-RC, CG42495, CG42516, CG42663, CG42663-RB, CG42671, CG4269, CG42709, CG42741, CG42788, CG42810, CG42813-RA, CG43367, CG4360,
CG4374, CG44325, CG4496, CG45218, CG46311, CG46385, CG4949, CG4991, CG5214, CG5805, CG5953, CG6006, CG6040, CG6154, CG6163, CG6184, CG6231, CG6329, CG6424, CG6656, CG6685, CG6700, CG6766, CG6885, CG7227,
CG7231, CG7509, CG7656, CG7884, CG7950, CG7966, CG7985, CG8036, CG8089, CG8173, CG8292, CG8312, CG8389, CG8520, CG8617, CG8765, CG8814, CG8834, CG8908, CG9016, CG9114, CG9117, CG9216, CG9265, CG9921,
CG9932, chas, chrb, cib, cic, cindr, CLIP-190, cnc, Con, cora, coro, Cortactin, corto, COX7A, COX7AL2, cpo, cranky, CrebB, Crk, croc, crp, ctp, ctrip, Cyp6a16, Cyp6d2,
cype, Cypl, D, D2hgdh, da, dac, Dad, dan, dar1, dbeta3GnT, Dbx, Der-1, Dfd, Dgk, Dhc64C, Dhit, Dhpr, DIP-alpha, DIP-eta, disco, disco-r, dl, Dll, dmrt99B, DnaJ-H,
DnaJ-H-RB, dnc, dnr1, Doc1, Doc2, Doc3, DopEcR, Dp, dp-RC, Dp1, Dph4, dpr16, dpr2, dpy, Dr, Drat, Dref, Drgx, drl, drm, Dronc, ds, Dscam1, dsf, Dsp1,
dsx, DUBAI, Dus2, dve, Dys, dysf, E(bx), E(Pc), E(spl)mbeta-HLH, E2f1, E3, E5, ec, ed, ed-RA, edl, eEF1alpha1, eEF2, eff, eg, Egfr, eIF3a, eIF3d1, eIF3g1, eIF4A,
eIF4B, eIF4G1, Eip74EF, Eip75B, Eip78C, elB, Elp2, Elp5, emc, ems, en, EndoGI, Eph, Eph-RC, eRF3, erm, ERp60, ERR, Esyt2, Ets65A, Ets96B, exex, exp, ey, eya,
eyg, eyg-RA, fal, fas, fas-RA, Fas3, FASN1, fax, Fbxl4, Fbxl7, FBXO11, fd102C, fd59A, fd96Cb, FER, Fer1, Fer2, Fer2-RA, Fili, Fili-RC, Fit1, Fitm, fkh, Fmr1, fng,
for, foxo, fs(1)h, Fsn, ftz-f1, FucTB, fus, fwd, fz, fz4, G9a, Gad1, galectin, galectin-RA, Gbeta13F, Gbeta76C, gcm, gcm2, Gdap2, Gdh, Gef26-RC, geko, gem, Git, gl,
Gli, glob1, GluProRS, Glut1, Glut4EF, Glyp, Gnptab, Gp150, Gp150-RC, Gp93, Gpdh1, grh, grn, grp, gry, gry-RB, gsb, gsb-n, Gsc, GstE12, GstE14, gt, gus, gw, H15,
H2.0, Hand, hang, hbn, hbs, hbs-RB, HDAC1, HDAC6, HDAC6-RB, Hers, Hex-A, HGTX, hh, Hipk, hiw, HLH3B, HLH4C, Hmbs, Hmgcr, HmgD, HmgZ, Hmx, Hnf4, Hr3, Hr51,
Hrs, Hsp23, Hsp67Ba, Hsp68, Hsp70Ba, hth, htk, HtrA2, Idh, Idh-RC, Ifrd1, ihog, imd, Imp, inc, ind, IntS6, inv, Inx3, Ip259, IP3K1, IP3K1-RA, Ip6k, Ipp, Itgbn,
ITP, itpl1, itpl2, Iyd, jagn, jar, jbug, JhI-21, jim, jing, jp, jvl, kay, Kdm2, Khc-73, Kif3C, kkv, kkv-RC, klu, kmr, kn, KP78a, KP78b, ktub, L,
l(1)G0469, l(3)82Fd-RB, l(3)82Fd-RG, l(3)82Fd-RJ, l(3)82Fd-RM, l(3)82Fd-RN, l(3)82Fd-RQ, l(3)L1231, lab, Lac, lawc, lbe, lbl, Ldh, LeuRS-m, lilli, Lim1, Lim3, Lmx1a, loco, lok, lola, Lpin, Lrch, Lrt,
lute, lz, M7BP, mab-21, mam, mamo, mamo-RC, Map205, mdcds_23070, MED19, MED26, Mef2, melt, Men, MESR6, mfrn, MFS10, MFS17, Mgat2, mGluR, mid, mIF2, milt, mip120, mip40,
mirr, Mnt, Mob2, Moe, mol, MP1, Mpcp2, mri, Mrp4, mRpL10, mRpL11, mRpL24, mRpL30, mRpL32, mRpL43, mRpL52, mRpL53, mRpS23, msi, msi-RB, Msp300, mspo, MsrA, mtd, MTF-1,
mthl10, mthl14, mthl5, mtm, mTTF, mura, mura-RC, Myb, Myc, myo, Myo10A, MYPT-75D, mys, N, nAChRbeta3, NaCP60E, nAcRbeta-21C-RB, Nadk1a, Naprt, NC2alpha, NC2alpha-RA, Ncoa6, ND-B18, neb, Nedd8,
nej, Nelf-E, nerfin-2, Nhe3, nkd, Nlg4, Nmnat, nmo, Nnk, noc, nolo, Nost, nrm, nrv1, nrv2, Nsf2, nsl1, Nt5b, NTPase, nub, NUCB1, numb, oaf, obst-A, oc,
Oda, odd, Ogdh, opa, Optix, orb, orb-RA, orb-RD, Oseg6, otk, otk2, OtopLa, otp, Pabp2, Paics, Pal1, pan, PAN3, Pax, Pax-RF, pb, Pbp49, PCNA, Pde11, Pde8,
Pdk, Pdk1, pdm2, pdm3, Pdp1, PDZ-GEF, Pect, Pex1, Pgant2, Pgant6, Pgk, PGRP-LE, PGRP-LF, ph-d, ph-d-RB, ph-p, PH4alphaEFB, pic, PIG-M, Pits, Pitslre, pk, pkaap, Pkn, Plc21C,
plu, pnr, pnt, PolI, Polr1H, Polr2F, Pop4, Poxm, Poxn, PP2A-B'-RC, PP2A-B'-RK, Ppa, PPP4R2r, pr, prage, prd, Prestin, Prestin-RA, PRL-1, prominin-like, Prp16, Prps, Prx2, ps, ps-RK,
Psc, ptc, Ptpmeg2, Ptx1, puc, pum, Pur-alpha, PVRAP, pyd, pyd-RJ, qless, RabGGTa, Rac2, Rack1, Rala, RapGAP1, raskol, Rbfox1, Rbp6, rdgA, Rdh, rdx, red, Regnase-1, Rep,
REPTOR, retn, Rexo5, Rfx, Rfx-RA, Rgl, rgn, Rh5, Rho1, RhoGAP71E, RhoGEF64C, rib, Ripalpha, rn, Rnf11, RnpS1, ro, rols, RpL10, RpL11, RpL13, RpL13A, RpL14, RpL29, RpL3,
RpL30, RpL37-1, RpL41, RpL5, RpL7, RpL7-like, RpL7A, Rpn9, Rpp14a, rpr, RpS17, RpS18, RpS20, RpS26, RpS27A, RpS4, Rubicon, rudhira, run, Rx, S, salm, salr, Samuel, Sar1,
Sara, sbb, scat, scb, scny, Scr, scro, Scsalpha2, scyl, sd, Sec61gamma, Sema1a, sens-2, Ser, Serinc, serp, sesB, Set2, Sfp26Ad, Sfxn1-3, Sgf29, sgg, sgl, sgll, Sgsh,
shi, Shmt, shn, shn-RC, shot, Shrm, side-V, Sik3, sima, simj, Sin3A, Sirt2, Sirup, Six4, Six4-RB, skd, SKIP, Slh, Slip1, slp1, slp2, sm, SMC1, SmD3, Smg5,
SNF4Agamma, Snoo, Snoo-RD, Snp, Snx27, so, sob, Socs36E, Sox102F, Sox14, Sox21a, Sox21b, SoxN, Sp1, Sp212, SpdS, Spec2, spen, spirit, Spn, spn-A, Spn-RA, Spn27A, Spn28Db, Spn42Da,
Spn43Aa, Spp, spri, sqz, sr, Src64B, srp, Sry-delta, ss, ssh, ssp3, sta, stan, Stat92E, stc, stj, stj-RB, stv, sty, Su(var)3-3, Su(z)2, subdued, Sulf1, sv, Svil,
svp, Syn2, Syn2-RE, T48, tacc, tacc-RA, tacc-RE, tai, tai-RA, tal-1A, tal-2A, tal-3A, tal-AA, tara, Targ1, Targ2, Tdg, tei, Ten-m, Tep3, TER94, Tet, tey, TfIIEalpha, THADA,
Thd1-RA, Thor, Tie, Tim17b1, timeout, tin, Tina-1, tio, tj, tj-RB, tkv, tkv-RA, tkv-RC, Tlk, tlk-RC, Tm1, Tmem18, Tmhs, tmod, tmod-RA, tmod-RC, TMS1-RA, Tob, Tollo, tou,
toy, Tpst, Traf4, TRAM, trbl, Trf2, trh, Try29F, Tsp42Ed, Tsp42Ee, Tsp74F, ttk, tup, tutl, twi, Ubqn, Ubx, Ufc1, Ugt302C1, Unc-115a, unc-4, unc-5, Unc-76, unk, unpg,
upd1, UQCR-14, ush, usp, Usp7, vfl-RB, vg, Vha16-1, Vha16-5, Vha68-2, VhaAC39-1, VhaAC45, VhaAC45RP, vig, vn, vnd, Vps13D, Vsx1, Vsx2, vvl, wapl, wcy, wdb, wdp, Wdr92,
wech, wg, wor, wrd, wry, Wsck, wun, Xrp1, yin, yps, zfh2, Zip102B, Ziz, zld, zpg

Transcription factor: Spps (Sp1-like factor for pairing sensitive-silencing)
